GO term: telomeric repeat DNA binding
Species: Mus musculus
Database: Gene Ontology annotations
Description: Any molecular function by which a gene product interacts selectively and non-covalently with a telomeric DNA repeat sequence.
Identifier: GO:0042162
Synonyms: telomeric repeat binding
Parent terms: is a sequence-specific DNA binding
Child terms with annotated genes: double-stranded telomeric DNA binding (10); single-stranded telomeric DNA binding (13); telomeric G-quadruplex DNA binding (2)
Aspect: molecular function
Evidence codes: IBA biological aspect of ancestor; IDA direct assay; IEA electronic annotation; ISO sequence orthology; ISS sequence or structural similarity; NAS non-traceable author statement

Genes annotated directly (24):
- Terf2 (telomeric repeat binding factor 2): enables, IDA PMID:23685356; IEA; ISS; ISO
- Hnrnpa1 (heterogeneous nuclear ribonucleoprotein A1): enables, ISO
- Terf2ip (telomeric repeat binding factor 2, interacting protein): enables, IDA PMID:23685356; IBA; IEA; ISO
- Upf3a (UPF3 regulator of nonsense transcripts homolog A (yeast)): enables, ISO
- Smg7 (SMG7 nonsense mediated mRNA decay factor): enables, IBA; ISO
- Pif1 (PIF1 5'-to-3' DNA helicase): enables, ISO
- Telo2 (telomere maintenance 2): enables, IBA
- Terf1 (telomeric repeat binding factor 1): enables, IDA PMID:19854130; IDA PMID:23685356; IEA; ISO
- Smg6 (SMG6 nonsense mediated mRNA decay factor): enables, ISS; IBA; IEA; ISO
- Smg5 (SMG5 nonsense mediated mRNA decay factor): enables, IBA; IEA; ISO
- Xrcc5 (X-ray repair complementing 5): enables, IEA; IBA; ISO
- Pot1b (protection of telomeres 1B): enables, IDA PMID:23685356; ISO
- Pot1a (protection of telomeres 1A): enables, IDA PMID:19854130; IDA PMID:23685356; ISO; ISO PMID:12391173
- Stn1 (STN1, CST complex subunit): enables, IDA PMID:19854130; IBA; IEA; ISO
- Hmbox1 (homeobox containing 1): enables, IDA PMID:23685356; IEA; ISO
- Acd (adrenocortical dysplasia): enables, IDA PMID:23685356; IEA; IBA; ISO
- Hnrnpd (heterogeneous nuclear ribonucleoprotein D): enables, ISS; ISO
- Xrcc6 (X-ray repair cross complementing 6): enables, IEA; IBA
- Rpa2 (replication protein A2): enables, IBA
- Tinf2 (Terf1 (TRF1)-interacting nuclear factor 2): enables, IDA PMID:23685356; ISS; IBA; ISO
- Nucleolin (nucleolin multifunctional protein): enables, ISS; IEA; ISO
- Ctc1 (CTS telomere maintenance complex component 1): enables, IBA; IEA; ISO
- Trp53bp1 (transformation related protein 53 binding protein 1): enables, IDA PMID:17053789
- Ten1 (TEN1 telomerase capping complex subunit): enables, IBA; ISO

Genes annotated directly: enables, IEA; ISO (4):
Upf2, Smg1, Upf1, Zbtb10

Complexes and other annotated entities (1):
- Telomerase holoenzyme complex: enables, NAS PMID:20351177

Further genes annotated to more specific terms (10):
- Pura (purine rich element binding protein A)
- Zbtb48 (zinc finger and BTB domain containing 48)
- Purb (purine rich element binding protein B)
- Nabp2 (nucleic acid binding protein 2)
- Hnrnpa2b1 (heterogeneous nuclear ribonucleoprotein A2/B1)
- Apex1 (apurinic/apyrimidinic endonuclease 1)
- Blm (Bloom syndrome, RecQ like helicase)
- Wrn (Werner syndrome RecQ like helicase)
- Rad50 (RAD50 double strand break repair protein)
- Rpa1 (replication protein A1)
